Phenotype: galactomannan absent from cell wall
Species: Schizosaccharomyces pombe
Database: PomBase single-locus phenotype annotations
Description: A cell phenotype observed in the vegetative growth phase of the life cycle in which the amount of galactomannan measured in the cell wall is too low to detect.
Identifier: FYPO:0003133
Synonyms: galactomannan absent from cell wall during vegetative growth
Parent terms: is a polysaccharide absent from cell; is a decreased cell wall galactomannan level; is a decreased level of substance in cell wall during vegetative growth

Genes whose perturbation gives this phenotype (1):
- pmr1 (P-type calcium transport ATPase Pmr1): pmr1delta (deletion, Substance quantification) PMID:15470240; cps5-138 (partial_amino_acid_deletion, Not assayed or wild type, Substance quantification) PMID:15470240
